ICD10:H55
Homo sapiens, DISEASES (Jensen lab), knowledge channel; confidence from 1 to 5

Genes annotated directly (1):
- FRMD7 (FERM domain containing 7): confidence 5, MedlinePlus
